Leishmania tropica: curated Gene Ontology annotations
Source: UniProt-GOA
Evidence codes: ISS sequence or structural similarity

microtubule cytoskeleton (cellular component, GO:0015630)
- KMP-11 (Kinetoplastid membrane protein 11): located in, ISS

cytoskeleton organization (biological process, GO:0007010)
- KMP-11: involved in, ISS
